E2F4 (E2F transcription factor 4)
Homo sapiens, ChEA3 tissue library, urinary

Content: genes co-expressed with the factor in samples of this tissue

Co-expressed genes (300):
SYNJ2BP-COX16, WASHC2FP, RP11-27I1.4, RP11-727A23.1, RP11-343C2.9, RP11-96L14.7, MIPEPP3, REP15, SUGT1P1, PFN1P3, RP4-614O4.11, CTD-2285G11.1, TSTD3P, RP11-193F5.4, FAM187B2P, RP5-937E21.8, STRIP1, DEFB109D, RP11-505K9.4, XX-FW81066F1.2, AC018804.6, RP11-23J9.7, RP11-123K3.4, SIGLEC22P, RP11-104G3.2,
AC055876.1, RP11-403F21.4, RP11-756A22.7, AC090958.5, CTD-2313N18.7, LGALS9DP, RP11-403I13.9, H3P4, AC213203.1, RP11-77K12.5, GS1-259H13.13, PGBD4P3, BMS1P21, RP11-369J21.13, RP11-508N22.9, AC023908.1, PTCHD3P1, RPS4XP16, LA16C-306E5.2, AP002884.2, SMURF2P1, FAM86FP, BMS1P7, RP11-407P15.1, PPP1R2P1,
SRP54-AS1, TRGV1, MBLAC1, SPTLC1P1, C1QTNF9B, PKD1L3, RP11-23J9.6, RP11-236F9.2, RP11-73B2.6, AC016582.2, RP11-58C22.1, OR52V1P, TRGV3, RIOX1, CTXN2, AC010547.9, ANTXRLP1, AC130709.1, RP11-157L3.6, MRPL35P3, CCL27, ZNF705EP, RP11-301M17.1, RP11-81A22.5, RP11-84A14.6,
CYP4F25P, BMS1P12, MRPS31P4, RP11-382B18.5, IDSP1, RP11-885B4.2, RP11-586K12.13, NRN1L, RP11-119D9.4, ST7, AC007272.3, RP1-302G2.5, GLUD1P3, FAM238A, CCDC192, ENPP7P1, RP11-403P17.5, VPS11, RP11-402G3.5, RPL23AP53, RP11-474N8.9, GLUD1P2, YTHDF3, OR5AH1P, FAM86HP,
ZBTB45P1, RP11-402G3.3, RP3-465N24.5, XXBAC-BPG181B23.6, BTNL10P, C14orf180, LMO7DN, PFN1P4, RP11-697N18.3, CYP2G1P, CR848007.2, AGAP10P, RAB40AL, OR2A1, MBL1P, OR52H2P, RP11-795F19.5, AC243587.1, HMGN2P5, PFN1P6, RP11-1223D19.2, TRGV2, PARP4P3, MICE, RP11-134G8.6,
RP11-213G2.1, OVCA2, RP11-50E11.2, ZNF705A, OR6E1P, TEX21P, ZBTB32, HCG27, ALX3, RP11-605P22.1, CTD-2666L21.1, AC131097.4, RP11-262H14.11, PGA5, RNASE3, TEX12, RFPL1, RP3-511B24.5, RPS10P2, CEP164P1, RP11-322E11.6, ULK4P2, CH17-13I23.3, RP11-266K4.1, ZNRF2P2,
TBC1D26, RP11-214K3.25, ABHD16A, RPL23AP51, PRSS51, INCA1, AC004381.8, PHF24, CATSPERZ, PFN1P8, RP11-763B22.3, MISFA, ANKRD62P1, OR5BK1P, HMGN2P27, CCDC196, RP11-100G15.10, RP11-303G3.6, TRIM26BP, NPPA, RP11-506K19.1, RPS21P4, AC005779.2, RP11-119F19.4, EEF1DP2,
ANG, SAPCD1, RP11-643G16.4, C16orf46, OR7E47P, GOLGA8M, GCSHP3, AP003419.11, ZNF57, KRTAP5-2, HMGN2P28, AC144568.4, PPP1R2, ADAM21, RP5-875O13.6, CHRM1, CTC-295J13.3, RP11-475I24.9, OR3A3, RP11-12A20.13, ESRRAP2, HNRNPA1P7, GLUD1P6, RP11-903H12.5, RPSAP41,
NDUFV2P1, RP11-134E15.1, AGAP13P, SPDYE18, DEFB109B, GPS2, UBXN8, PSPC1P1, RNASE2, RP11-12A20.11, RP11-472I20.5, NR2E3, RP11-727A23.8, NOL12, IGHE, RP13-210D15.4, RP11-340E6.1, TDH, RPS3AP34, RP11-10K17.3, RNASE4, AC027682.1, HCG22, RP4-777O23.3, GJA9,
RP11-453E17.3, SRA1, SERGEF, ACOT6, RP13-33H18.1, FAM90A1, PDE4DIPP4, TAS2R12P, GPR79P, RP1-172H20.4, AC018735.1, BMS1P4, OR51K1P, RP11-529H20.3, AC093724.2, RP11-244K5.6, RP11-55J15.2, TPTE2P3, AC092835.2, HMGN2P36, NEURL4, HSFY2, BLID, RP11-404P21.9, SPAAR,
KRT18P12, UCHL3, FAM91A1, IGKJ2, SPNS1, RP11-848G14.2, CLDN34, IFNWP19, ENPP7P3, NINJ2, RP11-343C2.7, KDM8, LILRA3, FAM86B2, RP11-204M4.2, RP11-464D20.2, KCNK4, RP11-346J10.2, RPL23AP34, RP1-37E16.12, HMGB1P35, NUDT7, RP11-111F5.5, ATG101, RP11-108M9.5,
RP11-98L12.2, RP11-146B14.1, POM121L9P, HLA-J, RP11-89K11.1, ADAM20P1, RP11-274B21.13, ARSLP1, RP11-274B21.12, SCAMP1, AC007389.1, NUP210P3, TEN1, RP11-295P9.13, C6orf47, ULK4P1, RP11-141C7.5, PIK3R6, GPR146, CDIPTOSP, ZCCHC18, ANOS2P, RP11-100G15.12, VENTXP6, WASHC2EP
